Gene set: Conjugation of salicylate with glycine
Species: Homo sapiens
Database: Harmonizome dataset Reactome Pathways 2014
Link: http://www.reactome.org/PathwayBrowser/#/R-HSA-177128
Set type: pathway

Genes (7):
ACSM5 ACSM4 GLYATL2 ACSM2B GLYATL1 ACSM2A GLYAT
